# postsynaptic recycling endosome membrane

Organism: Homo sapiens
Source: SynGO

Annotated genes (2):
- MYO5B (myosin VB): PMID 18984164 (cultneuron, nonneuron, confocal, ip, overexpression, antibody)
- RAB11FIP3 (RAB11 family interacting protein 3): PMID 24576489 (intacttissue, em, antibody)

GO term: GO:0098944
